microRNA set: RPL38
Species: Homo sapiens
Database: miEAA, miRTarBase mature

microRNAs (1):
- hsa-miR-374a-5p
